Organism: Caenorhabditis elegans
Source: WormEnrichr library GO Biological Process GeneRIF Predicted zscore
Set type: genes predicted for the term from their co-expression with genes already linked to it

Genes (200):
aat-3, afd-1, alr-1, apa-2, arrd-25, arrd-4, asd-2, atf-2, atf-6, atgp-1, attf-4, B0198.3, B0228.6, B0250.12, bam-2, bed-2, C02B10.3, C05A9.2, C05D9.3, C05D9.7, C05E11.3, C06B8.7, C16H3.3, C17H11.6, C44C1.1,
C46C2.2, C47E12.13, C48B4.3, cdh-9, ced-11, ceh-20, ceh-30, ceh-34, ceh-6, cest-17, cey-1, clc-6, clc-7, cnt-2, col-121, col-76, cpg-24, crb-1, cst-1, cutl-11, cutl-2, cutl-28, cwn-1, cwn-2, cyn-5,
D1005.2, daf-19, ddr-1, ddr-2, dep-1, dgn-1, dhs-27, dhs-29, dlg-1, ebax-1, efn-2, egl-44, egl-46, eri-12, F07A5.4, F10G8.8, F14B4.1, F20C5.6, F23C8.3, F25F8.1, F33G12.6, F38B6.6, F46H5.4, F47G4.4, F53B3.5,
F54E4.3, F57G12.1, F58H1.5, faxc-1, fdgt-1, flcn-1, frm-2, gid-2, gid-8, gogo-1, gpa-7, grdn-1, H12D21.10, ham-2, hid-1, his-71, hlb-1, ifa-3, ife-4, igcm-1, igcm-3, ina-1, inx-5, irx-1, jac-1,
jmjd-3.1, K01A2.3, K01A2.5, K09F5.6, klc-2, lad-2, ldb-1, lgl-1, lin-17, lrch-1, lron-11, M03D4.4, madd-2, mig-10, mig-13, miz-1, ncam-1, ncx-3, nhr-25, nhr-44, nid-1, nlr-1, nsy-4, osg-1, pat-4,
pat-9, pdi-2, pha-4, plx-2, pmk-3, pros-1, pssy-1, ptp-3, ptrn-1, pxd-1, R03E9.2, R03H10.2, rab-28, rgl-1, rig-1, rml-5, rsf-1, sax-3, sdn-1, set-19, shn-1, skr-21, slo-1, soem-1, somi-1,
spc-1, sto-1, sup-12, sup-37, syd-2, syd-9, syg-1, syg-2, T02E9.5, T04B8.5, T09B4.5, T19C4.1, T24B8.3, T28D6.4, tag-196, tbb-4, tbx-2, tns-1, toca-1, tsp-17, tsp-21, ttx-1, ttyh-1, unc-112, unc-120,
unc-130, unc-44, unc-5, unc-6, unc-70, unc-73, vab-15, vab-23, vab-3, W01C8.5, W03G11.4, W04A8.4, W05B10.4, wrk-1, wrt-10, Y51H4A.1, Y64G10A.7, Y67D8C.9, zag-1, zig-10, ZK265.7, ZK287.1, ZK512.1, ZK512.11, ZK792.1

Gene set: glycosaminoglycan biosynthetic process (GO:0006024)
